Organism: Homo sapiens
Source: Harmonizome dataset NURSA Protein-Protein Interactions
Set type: interacting protein
Association: protein-protein associations by co-occurrence of proteins in complexes recovered using IP-MS
Measurement: protein complex by immuno-precipitation followed by mass spectrometry

Genes (1):
- OR7D4 (olfactory receptor family 7 subfamily D member 4)

Gene list: JARID2
jumonji, AT rich interactive domain 2. This gene encodes a Jumonji- and AT-rich interaction domain (ARID)-domain-containing protein. The encoded protein is a DNA-binding protein that functions as a transcriptional repressor. This protein interacts with the Polycomb repressive complex 2 (PRC2) which plays an essential role in regulating gene expression during embryonic development. This protein facilitates the recruitment of the PRC2 complex to target genes. Alternate splicing results in multiple transcript variants. Mutations in this gene are associated with chronic myeloid malignancies. [provided by RefSeq, May 2012] (NCBI Entrez Gene Database, 3720)
Link: http://www.ncbi.nlm.nih.gov/gene/3720
